Organism: Homo sapiens
Source: Harmonizome dataset InterPro Predicted Protein Domain Annotations
Set type: protein domain
Association: protein-protein domain associations by sequence similarity to domain signatures
Measurement: association by computational motif search

Genes (17):
- PARP1 (poly(ADP-ribose) polymerase 1)
- PARP10 (poly(ADP-ribose) polymerase family member 10)
- PARP11 (poly(ADP-ribose) polymerase family member 11)
- PARP12 (poly(ADP-ribose) polymerase family member 12)
- PARP14 (poly(ADP-ribose) polymerase family member 14)
- PARP15 (poly(ADP-ribose) polymerase family member 15)
- PARP16 (poly(ADP-ribose) polymerase family member 16)
- PARP2 (poly(ADP-ribose) polymerase 2)
- PARP3 (poly(ADP-ribose) polymerase family member 3)
- PARP4 (poly(ADP-ribose) polymerase family member 4)
- PARP6 (poly(ADP-ribose) polymerase family member 6)
- PARP8 (poly(ADP-ribose) polymerase family member 8)
- PARP9 (poly(ADP-ribose) polymerase family member 9)
- TIPARP (TCDD inducible poly(ADP-ribose) polymerase)
- TNKS (tankyrase)
- TNKS2 (tankyrase 2)
- ZC3HAV1 (zinc finger CCCH-type containing, antiviral 1)

Gene list: Poly(ADP-ribose) polymerase, catalytic domain
Link: https://www.ebi.ac.uk/interpro/entry/IPR012317
